Organism: Homo sapiens
Source: Gene Ontology annotations
Aspect: molecular function
Evidence codes: EXP inferred from experiment; IDA direct assay; IEA electronic annotation

Genes annotated directly (1):
- JMJD6 (jumonji domain containing 6, arginine demethylase and lysine hydroxylase): enables, IDA PMID:19574390; EXP PMID:20684070; IDA (has input JMJD6) PMID:22189873; EXP PMID:23303181; 1 more

GO term: peptidyl-lysine 5-dioxygenase activity
Catalysis of the reaction: L-lysyl-[protein] + 2-oxoglutarate + O2 = (5S)-5-hydroxy-L-lysyl-[protein] + succinate + CO2.
Identifier: GO:0070815
Synonyms: peptide-lysine 5-dioxygenase activity; protein lysine hydroxylase activity
Parent terms: is a 2-oxoglutarate-dependent dioxygenase activity; is a catalytic activity, acting on a protein
